Organism: Homo sapiens
Source: Harmonizome dataset HMDB Metabolites of Enzymes
Set type: metabolite
Association: protein-metabolite associations by manual literature curation
Measurement: association by literature curation

Genes (77):
- PLA2G5 (phospholipase A2 group V)
- PLSCR3 (phospholipid scramblase 3)
- PITPNM3 (PITPNM family member 3)
- CEPT1 (choline/ethanolamine phosphotransferase 1)
- PITPNA (phosphatidylinositol transfer protein alpha)
- PLB1 (phospholipase B1)
- CLC (Charcot-Leyden crystal galectin)
- PTDSS1 (phosphatidylserine synthase 1)
- PLSCR4 (phospholipid scramblase 4)
- LPCAT1 (lysophosphatidylcholine acyltransferase 1)
- PLSCR1 (phospholipid scramblase 1)
- PLA2G4B (phospholipase A2 group IVB)
- PLA2G4E (phospholipase A2 group IVE)
- APOA5 (apolipoprotein A5)
- ATP8B2 (ATPase phospholipid transporting 8B2)
- ATP8A1 (ATPase phospholipid transporting 8A1)
- PLA2G10 (phospholipase A2 group X)
- PLSCR5 (phospholipid scramblase family member 5)
- PNPLA6 (patatin like domain 6, lysophospholipase)
- PEMT (phosphatidylethanolamine N-methyltransferase)
- PLA2G2E (phospholipase A2 group IIE)
- PLA2G12A (phospholipase A2 group XIIA)
- PLA2G15 (phospholipase A2 group XV)
- PCYT1A (phosphate cytidylyltransferase 1A, choline)
- PLA2G2A (phospholipase A2 group IIA)
- ATP8B3 (ATPase phospholipid transporting 8B3)
- PCYT1B (phosphate cytidylyltransferase 1B, choline)
- PITPNB (phosphatidylinositol transfer protein beta)
- PLA2G4D (phospholipase A2 group IVD)
- SCGB1A1 (secretoglobin family 1A member 1)
- PLA2G2F (phospholipase A2 group IIF)
- PLA2G2D (phospholipase A2 group IID)
- LRAT (lecithin retinol acyltransferase)
- ABCB4 (ATP binding cassette subfamily B member 4)
- PLA2G4A (phospholipase A2 group IVA)
- ATP10D (ATPase phospholipid transporting 10D (putative))
- ATP8A2 (ATPase phospholipid transporting 8A2)
- ATP10B (ATPase phospholipid transporting 10B (putative))
- ATP10A (ATPase phospholipid transporting 10A (putative))
- MOGAT2 (monoacylglycerol O-acyltransferase 2)
- PITPNM1 (phosphatidylinositol transfer protein membrane associated 1)
- PEBP1 (phosphatidylethanolamine binding protein 1)
- PLD2 (phospholipase D2)
- ARFGAP1 (ARF GTPase activating protein 1)
- CHPT1 (choline phosphotransferase 1)
- PCTP (phosphatidylcholine transfer protein)
- PLA2G4F (phospholipase A2 group IVF)
- BDH1 (3-hydroxybutyrate dehydrogenase 1)
- PLA2G4C (phospholipase A2 group IVC)
- PLA2G2C (phospholipase A2 group IIC)
- PLD3 (phospholipase D family member 3)
- CHKA (choline kinase alpha)
- PEBP4 (phosphatidylethanolamine binding protein 4)
- ATP9A (ATPase phospholipid transporting 9A)
- SGMS1 (sphingomyelin synthase 1)
- LYPLA1 (lysophospholipase 1)
- ATP11B (ATPase phospholipid transporting 11B (putative))
- ATP11C (ATPase phospholipid transporting 11C (ATP11C blood group))
- PLA2G12B (phospholipase A2 group XIIB)
- ATP8B4 (ATPase phospholipid transporting 8B4 (putative))
- PLD6 (phospholipase D family member 6)
- PLA2G3 (phospholipase A2 group III)
- PLA2G1B (phospholipase A2 group IB)
- LPCAT2 (lysophosphatidylcholine acyltransferase 2)
- PLD4 (phospholipase D family member 4)
- ATP11A (ATPase phospholipid transporting 11A)
- PLSCR2 (phospholipid scramblase 2)
- PITPNM2 (phosphatidylinositol transfer protein membrane associated 2)
- PLA2G6 (phospholipase A2 group VI)
- LCAT (lecithin-cholesterol acyltransferase)
- SGMS2 (sphingomyelin synthase 2)
- LPCAT3 (lysophosphatidylcholine acyltransferase 3)
- PLCD3 (phospholipase C delta 3)
- LYPLA2 (lysophospholipase 2)
- PLD1 (phospholipase D1)
- ATP8B1 (ATPase phospholipid transporting 8B1)
- PLTP (phospholipid transfer protein)

Set: PC(20:3(8Z,11Z,14Z)/22:5(7Z,10Z,13Z,16Z,19Z))
Link: http://www.hmdb.ca/metabolites/HMDB08418
